# Trerf1

Organism: Mus musculus
Source: miEAA, NPInter mature

microRNAs (4):
- mmu-miR-764-3p
- mmu-miR-504-5p
- mmu-miR-760-3p
- mmu-miR-1983
